GO term: regulation of cell proliferation involved in tissue homeostasis
Species: Homo sapiens
Database: Gene Ontology annotations
Description: Any process that modulates the frequency, rate or extent of cell proliferation resulting in the maintenance of a steady-state number of cells within a tissue.
Identifier: GO:0060784
Parent terms: is a regulation of cell population proliferation; part of homeostasis of number of cells within a tissue
Aspect: biological process
Evidence codes: ISS sequence or structural similarity

Genes annotated directly (1):
- SOX9 (SRY-box transcription factor 9): involved in, ISS
